Organism: Canis lupus familiaris
Source: Gene Ontology annotations
Aspect: molecular function
Evidence codes: IEA electronic annotation

Genes annotated directly (1):
- SLC17A9 (solute carrier family 17 member 9): enables, IEA

GO term: purine nucleotide uniporter activity
Catalysis of the active transport of purine nucleotides across a membrane by a mechanism involving conformational change, where energy for active transport is derived from membrane potential if the solute is charged.
Identifier: GO:0160042
Parent terms: is a purine nucleotide transmembrane transporter activity; is a membrane potential driven uniporter activity
